Organism: Homo sapiens
Source: DisGeNET, all sources
Class: Finding

Score 0.1 to 0.3 (6):
C1QA, C1R, IRAK1, PYGM, SPP1, STAT4

Disease: Urine looks dark
UMLS: C0426396
